AMINACRINE
Homo sapiens, Probes & Drugs

Targets (22):
- MAOA (monoamine oxidase A): cellular pActivity 4.58
- SLC6A2 (solute carrier family 6 member 2): biochemical pActivity 5.53
- CASP7 (caspase 7): biochemical pActivity 4.9
- GLA (galactosidase alpha): biochemical pActivity 4.35
- RORC (RAR related orphan receptor C): biochemical pActivity 4.95
- NQO2 (N-ribosyldihydronicotinamide:quinone dehydrogenase 2): biochemical pActivity 6.36; cellular pActivity 6.35
- ALDH1A1 (aldehyde dehydrogenase 1 family member A1): biochemical pActivity 4.55
- ACHE (acetylcholinesterase (Yt blood group)): biochemical pActivity 6.73
- KDM4E (lysine demethylase 4E): biochemical pActivity 4.5
- TPR (translocated promoter region, nuclear basket protein): biochemical pActivity 4.42
- OPRM1 (opioid receptor mu 1): biochemical pActivity 4.86
- DRD1 (dopamine receptor D1): biochemical pActivity 4.93
- TDP1 (tyrosyl-DNA phosphodiesterase 1): biochemical pActivity 4.3
- HPGD (15-hydroxyprostaglandin dehydrogenase): biochemical pActivity 4.8
- KCNH2 (potassium voltage-gated channel subfamily H member 2): biochemical pActivity 4.92
- CHRM2 (cholinergic receptor muscarinic 2): biochemical pActivity 5.37
- ADORA3 (adenosine A3 receptor): biochemical pActivity 5.02
- ADRA2A (adrenoceptor alpha 2A): biochemical pActivity 4.77
- CASP1 (caspase 1): biochemical pActivity 4.8
- CHRM1 (cholinergic receptor muscarinic 1): cellular pActivity 4.69
- HSD17B10 (hydroxysteroid 17-beta dehydrogenase 10): biochemical pActivity 4.5
- ADRA1A (adrenoceptor alpha 1A): cellular pActivity 5.01
